# Pancreatic adenocarcinoma

Organism: Homo sapiens
Source: miEAA, MNDR precursor

microRNAs (118):
hsa-mir-128-2, hsa-mir-15b, hsa-mir-17, hsa-mir-137, hsa-mir-373, hsa-mir-181b-1, hsa-mir-183, hsa-mir-494, hsa-mir-625, hsa-mir-93, hsa-mir-200c, hsa-mir-483, hsa-mir-16-1, hsa-mir-95, hsa-mir-125b-2, hsa-mir-132, hsa-mir-30b, hsa-mir-150, hsa-mir-34a, hsa-mir-196a-1, hsa-mir-197, hsa-mir-217, hsa-mir-7-1, hsa-mir-202, hsa-mir-19a,
hsa-mir-23a, hsa-mir-153-1, hsa-mir-363, hsa-mir-10b, hsa-mir-29c, hsa-mir-125b-1, hsa-mir-107, hsa-mir-222, hsa-mir-497, hsa-mir-218-1, hsa-mir-198, hsa-mir-301a, hsa-mir-126, hsa-mir-181a-1, hsa-mir-212, hsa-mir-143, hsa-mir-31, hsa-mir-100, hsa-mir-214, hsa-mir-215, hsa-mir-149, hsa-mir-142, hsa-mir-181d, hsa-mir-141, hsa-mir-146a,
hsa-mir-383, hsa-mir-92a-1, hsa-mir-205, hsa-mir-203a, hsa-mir-135b, hsa-mir-199b, hsa-mir-488, hsa-mir-192, hsa-mir-25, hsa-mir-26a-1, hsa-mir-30c-1, hsa-mir-188, hsa-mir-96, hsa-mir-195, hsa-mir-199a-2, hsa-mir-221, hsa-mir-196a-2, hsa-mir-1297, hsa-mir-409, hsa-mir-204, hsa-mir-185, hsa-mir-200b, hsa-mir-151a, hsa-mir-125a, hsa-mir-200a,
hsa-mir-99a, hsa-mir-24-1, hsa-mir-30a, hsa-mir-199a-1, hsa-mir-106b, hsa-mir-194-1, hsa-mir-615, hsa-mir-154, hsa-mir-191, hsa-mir-130b, hsa-mir-134, hsa-mir-26b, hsa-mir-29b-1, hsa-let-7a-1, hsa-mir-20a, hsa-mir-21, hsa-mir-29a, hsa-mir-155, hsa-mir-372, hsa-mir-181c, hsa-mir-206, hsa-mir-145, hsa-mir-106a, hsa-mir-148a, hsa-mir-1-1,
hsa-mir-27a, hsa-mir-375, hsa-mir-136, hsa-mir-103a-1, hsa-mir-133a-1, hsa-mir-19b-1, hsa-mir-224, hsa-mir-339, hsa-mir-18a, hsa-mir-324, hsa-mir-140, hsa-mir-101-1, hsa-mir-210, hsa-mir-15a, hsa-mir-7-3, hsa-mir-9-1, hsa-mir-27b, hsa-mir-223
